dilated cardiomyopathy 1M
Homo sapiens, Alliance of Genome Resources disease annotations

A dilated cardiomyopathy that has material basis in mutation in the CSRP3 gene on chromosome 11p15.

Identifier: DOID:0110449
Synonyms: CMD1M
Parent terms: is a monogenic disease; is a dilated cardiomyopathy
Evidence codes: IAGP association of genotype and phenotype; IEA electronic annotation

Associated genes (1):
- CSRP3 (cysteine and glycine rich protein 3): implicated via orthology, IEA based on Csrp3 (Mmu) | implicated, IAGP
